# aspartic-type endopeptidase inhibitor activity

Organism: Bos taurus
Source: Gene Ontology annotations
Aspect: molecular function
Evidence codes: IEA electronic annotation

Binds to and stops, prevents or reduces the activity of aspartic-type endopeptidases.

Genes annotated directly: enables, IEA (4):
- WFDC2 (WAP four-disulfide core domain 2)
- GAPDH (glyceraldehyde-3-phosphate dehydrogenase)
- SORL1 (sortilin related receptor 1)
- CRB2 (crumbs cell polarity complex component 2)

Identifier: GO:0019828
Parent terms: is a endopeptidase inhibitor activity
